Thermochromatium tepidum: curated Gene Ontology annotations
Source: UniProt-GOA
Evidence codes: IDA direct assay; IPI physical interaction; ISS sequence or structural similarity

photosynthesis (biological process, GO:0015979)
- pufC (Photosynthetic reaction center cytochrome c subunit): involved in, ISS

heme binding (molecular function, GO:0020037)
- pufC: enables, IDA PMID:24670637

protein binding (molecular function, GO:0005515)
- pufA (Antenna complex alpha/beta subunit domain-containing protein): enables, IPI with UniProtKB:D2Z0P5 PMID:24670637
- pufB (Antenna complex alpha/beta subunit domain-containing protein): enables, IPI with UniProtKB:D2Z0P5 PMID:24670637
- puhA (Photosynthetic reaction center H subunit): enables, IPI with UniProtKB:D2Z0P5 PMID:24670637
- pufM (Reaction center protein M chain): enables, IPI with UniProtKB:D2Z0P5 PMID:24670637
- pufL (Reaction center protein L chain): enables, IPI with UniProtKB:D2Z0P5 PMID:24670637
- pufC: enables, IPI with UniProtKB:D2Z0P3 PMID:24670637; enables, IPI with UniProtKB:A8ASG6 PMID:24670637; enables, IPI with UniProtKB:D2Z0P9 PMID:24670637

plasma membrane-derived chromatophore membrane (cellular component, GO:0042717)
- pufC: located in, IDA PMID:24670637
